Organism: Mus musculus
Source: miEAA, NPInter mature

microRNAs (5):
mmu-miR-196b-5p mmu-miR-98-5p mmu-miR-196a-5p mmu-miR-19a-3p mmu-miR-19b-3p

microRNA set: NONMMUG016676
